border follicle cell delamination
Drosophila melanogaster, Gene Ontology annotations

The delamination process that results in the splitting off of border cells from the anterior epithelium, prior to border cell migration.

Identifier: GO:0030709
Parent terms: is a delamination; part of follicle cell of egg chamber development
Aspect: biological process
Evidence codes: IMP mutant phenotype

Genes annotated directly (5):
- baz (bazooka): involved in, IMP PMID:18976916
- Burs (Bursicon): involved in, IMP PMID:27130192
- Lkb1 (Lkb1 kinase): involved in, IMP PMID:18976916
- par-1 (par-1): involved in, IMP PMID:18976916
- rk (rickets): involved in, IMP PMID:27130192
